delayed onset of mitotic spindle elongation
Schizosaccharomyces pombe, PomBase single-locus phenotype annotations

A cellular process phenotype observed in the vegetative growth phase of the life cycle in which mitotic spindle elongation begins later than normal.

Identifier: FYPO:0002636
Synonyms: delayed mitotic spindle elongation; delayed onset of mitotic spindle elongation during vegetative growth; mitotic spindle elongation delayed
Parent terms: is a abnormal mitotic spindle elongation

Genes whose perturbation gives this phenotype (7):
- mde4 (microtubule-site clamp monopolin complex subunit Mde4): mde4delta (deletion, microscopy) PMID:19523829; mde4-12A (amino_acid_mutation, Not assayed or wild type, microscopy) PMID:19523829
- kms2 (protein Kms2): kms2+ (wild_type, Knockdown, microscopy) PMID:24963130
- plo1 (Polo kinase Plo1): plo1-25 (unknown, Not assayed or wild type, microscopy) PMID:9852154; plo1-24c (unknown, Not assayed or wild type, microscopy) PMID:9852154
- csm1 (microtubule-site clamp monopolin complex subunit Csm1/Pcs1): csm1delta (deletion, microscopy) PMID:19523829
- sid2 (serine/threonine protein kinase (NDR family) Sid2): sid2-250 (amino_acid_mutation, Not assayed or wild type, microscopy) PMID:23087209
- mal3 (microtubule-binding protein Mal3): mal3-S147E (amino_acid_mutation, Not assayed or wild type, microscopy) PMID:22134091; mal3-S147E,S151E (amino_acid_mutation, Not assayed or wild type, microscopy) PMID:22134091
- nsk1 (Clp1-interacting, microtubule plus-end binding Nsk1): nsk1delta (deletion, microscopy) PMID:22065639
